regulation protein catabolic process at postsynapse
Homo sapiens, Gene Ontology annotations

Any process that modulates the frequency, rate or extent of the chemical reactions and pathways resulting in the breakdown of a protein at the postsynapse.

Identifier: GO:0140252
Parent terms: is a regulation protein catabolic process at synapse
Aspect: biological process
Evidence codes: IEA electronic annotation

Genes annotated directly (2):
- CUL3 (cullin 3): involved in, IEA
- EGLN1 (egl-9 family hypoxia inducible factor 1): involved in, IEA
